Compounds and their targets, Probes & Drugs
Organism: Homo sapiens

PD229681: AMPC (biochemical pActivity 4.15)
PD231198: AMPC (biochemical pActivity 4.15)
WAY-304992: AMPC (biochemical pActivity 4.2)
PD120765: AMPC (biochemical pActivity 4.2)
PD230769: AMPC (biochemical pActivity 4.2)
PD230995: AMPC (biochemical pActivity 4.2)
PD232970: AMPC (biochemical pActivity 4.2)
PD233303: AMPC (biochemical pActivity 4.2)
PD225928: AMPC (biochemical pActivity 4.2); HSD17B10 (biochemical pActivity 4.95)
WAY-359273: AMPC (biochemical pActivity 4.2); KDM4E (biochemical pActivity 4.45); FTL (biochemical pActivity 4.5)
PD231894: AMPC (biochemical pActivity 4.2); LMNA (biochemical pActivity 7.55); ALDH1A1 (biochemical pActivity 4.6)
BUTINOLINE: AMPC (biochemical pActivity 4.2); RORC (biochemical pActivity 6.1)
WAY-352620: AMPC (biochemical pActivity 4.25)
WAY-388878: AMPC (biochemical pActivity 4.25)
WAY-312139: AMPC (biochemical pActivity 4.25)
WAY-226027: AMPC (biochemical pActivity 4.25)
PD120253: AMPC (biochemical pActivity 4.25)
PD232072: AMPC (biochemical pActivity 4.25)
PD229967: AMPC (biochemical pActivity 4.25); HPGD (biochemical pActivity 5.35); ALDH1A1 (biochemical pActivity 4.4)
PD230747: AMPC (biochemical pActivity 4.25); IMPA1 (biochemical pActivity 8.0); RORC (biochemical pActivity 4.65)
PD218461: AMPC (biochemical pActivity 4.27)
WAY-347286: AMPC (biochemical pActivity 4.3)
WAY-643485: AMPC (biochemical pActivity 4.3)
GI-559782: AMPC (biochemical pActivity 4.3)
Anti-inflammatory agent 49: AMPC (biochemical pActivity 4.3)
PD225972: AMPC (biochemical pActivity 4.3)
PD227280: AMPC (biochemical pActivity 4.3)
PD227290: AMPC (biochemical pActivity 4.3)
PD231252: AMPC (biochemical pActivity 4.3)
octyl 4-aminobenzoate: AMPC (biochemical pActivity 4.3)
WAY-631752: AMPC (biochemical pActivity 4.3); ALDH1A1 (biochemical pActivity 5.95)
N-Benzylbenzimidazole: AMPC (biochemical pActivity 4.3); CYP11B2 (cellular pActivity 6.06); CYP11B1 (cellular pActivity 6.61)
PD182138: AMPC (biochemical pActivity 4.3); GRM5 (cellular pActivity 6.46)
ML331 Analog: AMPC (biochemical pActivity 4.3); HIF1A (biochemical pActivity 5.1); LMNA (biochemical pActivity 5.25)
WAY-312946: AMPC (biochemical pActivity 4.3); KMT2A (biochemical pActivity 5.4); MEN1 (biochemical pActivity 5.4)
PD233281: AMPC (biochemical pActivity 4.3); MAPT (biochemical pActivity 4.45); ALDH1A1 (biochemical pActivity 4.4)
PD227167: AMPC (biochemical pActivity 4.3); PKM (biochemical pActivity 4.45)
WAY-625061: AMPC (biochemical pActivity 4.3); RECQL (biochemical pActivity 4.45); LMNA (biochemical pActivity 4.8)
ALDH1Ai 673A: AMPC (biochemical pActivity 4.3); TGR (biochemical pActivity 6.95); RORC (biochemical pActivity 5.85)
WAY-340203: AMPC (biochemical pActivity 4.3); TSHR (biochemical pActivity 4.6)
